Organism: Homo sapiens
Source: ChEA3 tissue library, lung
Content: genes co-expressed with the factor in samples of this tissue

Co-expressed genes (300):
STK4, ATF2, FGFR1OP2, ELF1, MIER1, ZNF800, ABI1, CRLF3, HNRNPLL, MOB1A, KLHL28, MORC3, FYB1, CAPZA1, STXBP3, RAPGEF6, EVI2A, PIK3CG, SHOC2, TUT7, WIPF1, PRKACB, CENPC, ARMC8, SLF1,
CDC42SE2, AGTPBP1, CCNH, PTPN4, CEP85L, PPP1R12A, PRKCQ, IPCEF1, CD84, RASA2, TANK, MBNL1, ARHGEF3, CCDC7, KCNA3, C2orf69, SEPTIN6, CRBN, USP15, ARHGDIB, PIP4K2A, IQGAP2, PCGF5, IKZF1, JAK3,
BIN2, ZCCHC7, DCK, GAB3, SMG1P2, DCP2, MAPRE2, AL078584.1, SP4, ATE1, CCL5, TMEM131L, DAZAP2, ITM2A, SLA, MARCHF7, PTPRC, ZNF654, ITGA4, SH2D1A, ARL6IP5, BARD1, ARB2A, CDK17, SRBD1,
OSTF1, SP140, PRKCB, GPR18, P2RY10, PTPN22, ARL6IP6, HENMT1, TRAT1, PPP3CC, CD96, LTN1, CDC73, GTF2B, PARP8, PRDM1, RIOK3, CD58, GPR171, TPM3, GMFG, MAPK1IP1L, RASGRP1, CD37, WAPL,
ING3, NEDD1, VRK2, HCST, BCL11B, SKAP1, RESF1, CD53, ZBTB14, HERPUD2, PYHIN1, LYST, MCOLN2, ARHGAP25, ZBTB11, APBB1IP, TOMM20P2, LCP1, SLA2, USP37, CWF19L2, SLC9A9, CNST, VCPIP1, SNX20,
RNF138, GABPB1, CAMK4, RAB8B, BORCS5, ATF7IP, RNF34, RLF, NFATC2, STAT4, GPSM3, HCLS1, CDC14A, TNFSF8, SLC4A7, PTGER4, EML4, TRAF3IP3, RAP1B, R3HCC1L, IPO11, CCSER2, STK17B, SEPTIN1, SAMD3,
CCDC18, GIMAP7, DCUN1D1, PSTPIP1, ANKRD44, CEP128, KLRC4, XRN1, SMCHD1, CTSW, LAT, SLC7A5P1, RAP1GDS1, KDM4C, GPR174, CGAS, AC013264.1, GIMAP4, GOLGA7, ERCC6L2, BNIP2, SLC66A3, CCL4, RP11-288K12.1, CBLB,
SELPLG, RNGTT, EVI2B, CCDC66, THEMIS, LNPEP, GNG2, IRAK4, YPEL5, LRRC8C, ZNF644, GBP5, ARHGAP15, ELMO1, AOAH, DPP8, FLI1, RP11-75L1.2, CLEC2D, HELQ, LCK, ANKRD12, DDX20, IL10RA, DOCK10,
KIF2A, ZNF699, CD3E, PDS5B, ZNF831, CD48, ARAP2, UGP2, TAGAP, SELENOT, RMND5A, LCP2, CD5, CELF2, MIS18BP1, DIMT1, CD27, CD69, ZNF451, EMB, RHBDD1, PHF20, HELZ, H3C10, FYN,
INPP5D, KATNA1, FERMT3, GPBP1, SCML4, RHOH, KLRC4-KLRK1, CD2, OSBPL8, GNL3L, MFNG, PIBF1, CBLL1, VPS37A, LEPROTL1, MGAT4A, RCSD1, GVINP1, TRBC2, SH2D2A, RNF38, PATL2, RAC2, CSNK1G3, CD28,
PDE4B, FBXO7, APOBEC3H, TSC22D3, ARL15, EXOC2, CNTRL, DOK2, GPRIN3, RGS1, HEATR9, OXNAD1, CGGBP1, MCUB, LPAR5, DENND2D, CCDC91, TENT2, PRPF40A, NAA16, ADAT1, PPP2R5C, CRTAM, ACAP1, LINS1,
BLOC1S5, DEF6, STX17, ZFR, SASH3, SP3, TPP2, STYX, CHURC1, HMGN4, GNA13, VAV3, TRAF6, CYFIP2, ARHGAP9, ITSN2, KLRG1, KMT2E, CD226, ZNF564, MAP4K1, THOC2, TRBV5-4, PPIL4, LIN54

Transcription factor: FOXN2 (forkhead box N2)
